Organism: Homo sapiens
Source: Enrichr library Rummagene transcription factors
Set type: gene sets mined from supplementary tables of open-access papers
Resource: https://rummagene.com/

Genes (69):
- SDC4 (syndecan 4)
- PACS2 (phosphofurin acidic cluster sorting protein 2)
- EFNA5 (ephrin A5)
- MEIS3P1 (Meis homeobox 3 pseudogene 1)
- IGSF3 (immunoglobulin superfamily member 3)
- KDM6B (lysine demethylase 6B)
- SLC7A3 (solute carrier family 7 member 3)
- IGDCC3 (immunoglobulin superfamily DCC subclass member 3)
- HOXA10 (homeobox A10)
- BASP1 (brain abundant membrane attached signal protein 1)
- HEY1 (hes related family bHLH transcription factor with YRPW motif 1)
- KANSL1 (KAT8 regulatory NSL complex subunit 1)
- BRD3 (bromodomain containing 3)
- PDIA6 (protein disulfide isomerase family A member 6)
- ZNF219 (zinc finger protein 219)
- DAPK1 (death associated protein kinase 1)
- SNCG (synuclein gamma)
- FSTL1 (follistatin like 1)
- NFIX (nuclear factor I X)
- RAE1 (ribonucleic acid export 1)
- RDM1 (RAD52 motif containing 1)
- NCOR2 (nuclear receptor corepressor 2)
- PPFIBP1 (PPFIB scaffold protein 1)
- SYDE2 (synapse defective Rho GTPase homolog 2)
- CTNNA1 (catenin alpha 1)
- GSC (goosecoid homeobox)
- CBX8 (chromobox 8)
- RBM47 (RNA binding motif protein 47)
- GDF11 (growth differentiation factor 11)
- RAP2C (RAP2C, member of RAS oncogene family)
- SLC6A6 (solute carrier family 6 member 6)
- YAP1 (Yes1 associated transcriptional regulator)
- TLK1 (tousled like kinase 1)
- PLEKHH1 (pleckstrin homology, MyTH4 and FERM domain containing H1)
- DPYSL2 (dihydropyrimidinase like 2)
- CNIH3 (cornichon family AMPA receptor auxiliary protein 3)
- ZNF827 (zinc finger protein 827)
- PHC2 (polyhomeotic homolog 2)
- TCF4 (transcription factor 4)
- EPHB6 (EPH receptor B6)
- ZFHX3 (zinc finger homeobox 3)
- ARHGAP6 (Rho GTPase activating protein 6)
- HMX1 (H6 family homeobox 1)
- LBH (LBH regulator of Wnt signaling pathway)
- OXR1 (oxidation resistance 1)
- HNRNPR (heterogeneous nuclear ribonucleoprotein R)
- IVNS1ABP (influenza virus NS1A binding protein)
- HSPB1 (heat shock protein family B (small) member 1)
- MEIS3P2 (Meis homeobox 3 pseudogene 2)
- TSC22D2 (TSC22 domain family member 2)
- SEMA3D (semaphorin 3D)
- FAM89B (family with sequence similarity 89 member B)
- ARHGAP8 (Rho GTPase activating protein 8)
- JAG1 (jagged canonical Notch ligand 1)
- CLIC5 (CLIC family member 5)
- MEIS3 (Meis homeobox 3)
- MEIS1 (Meis homeobox 1)
- AGRN (agrin)
- CCP110 (centriolar coiled-coil protein 110)
- LMO2 (LIM domain only 2)
- SMAD9 (SMAD family member 9)
- LOXL1 (lysyl oxidase like 1)
- CTDSP1 (CTD small phosphatase 1)
- GRK5 (G protein-coupled receptor kinase 5)
- CDIN1 (CDAN1 interacting nuclease 1)
- DHX30 (DExH-box helicase 30)
- ARID1B (AT-rich interaction domain 1B)
- ANKRD1 (ankyrin repeat domain 1)
- HOXD9 (homeobox D9)

Gene set: PMC8390679-41467 2021 25186 MOESM5 ESM.xlsx-ISL1-Unnamed 5 ISL1
Study: PMC8390679
